# esophagitis

Organism: Mus musculus
Source: Alliance of Genome Resources disease annotations
Evidence codes: IEA electronic annotation

INFLAMMATION, acute or chronic, of the ESOPHAGUS caused by BACTERIA, chemicals, or TRAUMA.

Associated genes (5):
- Ptgs2 (prostaglandin-endoperoxide synthase 2): implicated via orthology, IEA based on PTGS2 (Hsa)
- Il4ra (interleukin 4 receptor, alpha): implicated via orthology, IEA based on IL4R (Hsa)
- Tnf (tumor necrosis factor): implicated via orthology, IEA based on TNF (Hsa)
- Bmp4 (bone morphogenetic protein 4): marker via orthology, IEA based on BMP4 (Hsa)
- Slc7a5 (solute carrier family 7 (cationic amino acid transporter, y+ system), member 5): marker via orthology, IEA based on SLC7A5 (Hsa)

Further genes annotated to more specific terms (27):
Ang Ang2 Ang3 Ang4 Ang5 Ang6 Ankrd27 Ccl26 Ccl5 Cd40lg Cldn3 Cldn4 Cyp2c29 Cyp2c37 Cyp2c38 Cyp2c39 Cyp2c50 Egfr F11r Il13 Il5 Pecam1 Psmb9 Ptges Tgfb1
Tjp1 Vdr

Identifier: DOID:11963
Synonyms: acute esophagitis
Parent terms: is a esophageal disease
Child terms with annotated genes: eosinophilic esophagitis (16); peptic esophagitis (13)
